Relations of Homo sapiens UMODL1 in MSigDB transcription factor motif sets, through Pathway Commons

UMODL1 has its expression controlled by HSF1; HSF2.